# 3-methylglutaconic aciduria type 9

Organism: Xenopus tropicalis
Source: Alliance of Genome Resources disease annotations
Evidence codes: IEA electronic annotation

A 3-methylglutaconic aciduria that has material basis in homozygous mutation in the TIMM50 gene on chromosome 19q13.2.

Associated genes (1):
- timm50 (translocase of inner mitochondrial membrane 50 homolog): implicated via orthology, IEA based on TIMM50 (Hsa)

Identifier: DOID:0070002
Synonyms: 3-methylglutaconic aciduria type IX; 3-methylglutaconic aciduria type IX, MGCA9; 3-methylglutaconic acuduria type IX, MGCA9; MGCA9; TIMM50-RELATED CONDITION
Parent terms: is a autosomal recessive disease; is a 3-methylglutaconic aciduria
